Disease: dilated cardiomyopathy 2C
Species: Drosophila melanogaster
Database: Alliance of Genome Resources disease annotations
Description: A dilated cardiomyopathy that is characterized by dilated cardiomyopathy of variable severity, with age of onset ranging from 2 to 20 years and that has material basis in homozygous or compound heterozygous mutation in the PPCS gene on chromosome 1p34.
Identifier: DOID:0081159
Synonyms: CMD2C; PPCS-RELATED CONDITION
Parent terms: is a autosomal recessive disease; is a dilated cardiomyopathy
Evidence codes: IEA electronic annotation

Associated genes (1):
- Ppcs (Phosphopantothenoylcysteine synthetase): implicated via orthology, IEA based on PPCS (Hsa)
